Organism: Mus musculus
Source: Gene Ontology annotations
Aspect: biological process
Evidence codes: IDA direct assay; IEA electronic annotation; IMP mutant phenotype; ISO sequence orthology; ISS sequence or structural similarity

Genes annotated directly (7):
- Chi3l1 (chitinase 3 like 1): involved in, ISS; IEA
- Cited1 (Cbp/p300-interacting transactivator with Glu/Asp-rich carboxy-terminal domain 1): involved in, IDA PMID:9811838
- Ikbip (IKBKB interacting protein): acts upstream of or within, IMP PMID:31826938
- Prkci (protein kinase C, iota): involved in, ISO; IEA
- Ripk2 (receptor (TNFRSF)-interacting serine-threonine kinase 2): acts upstream of or within, IMP PMID:11894098
- Smpd1 (sphingomyelin phosphodiesterase 1, acid lysosomal): involved in, ISS; IEA; ISO
- Tnfrsf11a (tumor necrosis factor receptor superfamily, member 11a, NFKB activator): involved in, IMP PMID:19940926

Genes annotated directly: involved in, IEA; ISO (10):
Ythdc2 Tle5 Traf6 Src Rela Sele Il1b Myd88 Irak2 Irak3

Genes annotated directly: involved in, IEA (6):
Cyba, Hnmt, Slc30a8, Epo, Mthfr, Gclc

Genes annotated directly: involved in, ISO (7):
- App (amyloid beta precursor protein)
- Hdac4 (histone deacetylase 4)
- Il1r1 (interleukin 1 receptor, type I)
- Irak1
- Prkca (protein kinase C, alpha)
- Snca (synuclein, alpha)
- Taf9 (TATA-box binding protein associated factor 9)

Further genes annotated to more specific terms (77):
- Acod1 (aconitate decarboxylase 1)
- Actr3 (ARP3 actin-related protein 3)
- Adamts12 (ADAM metallopeptidase with thrombospondin type 1 motif 12)
- Adamts7 (ADAM metallopeptidase with thrombospondin type 1 motif 7)
- Ankrd1 (ankyrin repeat domain 1)
- Cactin (cactin, spliceosome C complex subunit)
- Camp (cathelicidin antimicrobial peptide)
- Casp1 (caspase 1)
- Ccl2 (C-C motif chemokine ligand 2)
- Ccl5 (C-C motif chemokine ligand 5)
- Cd47 (CD47 antigen (Rh-related antigen, integrin-associated signal transducer))
- Cebpb (CCAAT/enhancer binding protein beta)
- Cfl1 (cofilin 1, non-muscle)
- Cxcl2 (C-X-C motif chemokine ligand 2)
- Dab2ip (disabled 2 interacting protein)
- Edn1 (endothelin 1)
- Egr1
- Ep300 (E1A binding protein p300)
- Fgb (fibrinogen beta chain)
- Fn1 (fibronectin 1)
- Gm7324 (predicted gene 7324)
- Gsdmd (gasdermin D)
- Has2 (hyaluronan synthase 2)
- Hes1 (hes family bHLH transcription factor 1)
- Hif1a (hypoxia inducible factor 1, alpha subunit)
- Hspa9 (heat shock protein family A (Hsp70) member 9)
- Hyal1 (hyaluronoglucosaminidase 1)
- Hyal2 (hyaluronoglucosaminidase 2)
- Hyal3 (hyaluronoglucosaminidase 3)
- Ikbkb (inhibitor of kappaB kinase beta)
- Il17a (interleukin 17A)
- Il1rap (interleukin 1 receptor accessory protein)
- Il1rl2 (interleukin 1 receptor-like 2)
- Il6 (interleukin 6)
- Inhbb (inhibin beta-B)
- Irak4
- Irf1 (interferon regulatory factor 1)
- Klf2 (Kruppel-like transcription factor 2 (lung))
- Kmo (kynurenine 3-monooxygenase)
- Lcn2 (lipocalin 2)
- Map2k7 (mitogen-activated protein kinase kinase 7)
- Map3k7 (mitogen-activated protein kinase kinase kinase 7)
- Mapk11 (mitogen-activated protein kinase 11)
- Mapk13 (mitogen-activated protein kinase 13)
- Mapk3 (mitogen-activated protein kinase 3)
- Mmp2 (matrix metallopeptidase 2)
- Mylk3 (myosin light chain kinase 3)
- Nek7 (NIMA (never in mitosis gene a)-related expressed kinase 7)
- Nfkb1 (nuclear factor of kappa light polypeptide gene enhancer in B cells 1, p105)
- Nfkbia (nuclear factor of kappa light polypeptide gene enhancer in B cells inhibitor, alpha)
- Nkx3-1 (NK3 homeobox 1)
- Nlrp3 (NLR family, pyrin domain containing 3)
- Nlrp6 (NLR family, pyrin domain containing 6)
- Nr1d1 (nuclear receptor subfamily 1, group D, member 1)
- Pck1 (phosphoenolpyruvate carboxykinase 1, cytosolic)
- Plcb1 (phospholipase C, beta 1)
- Ptgis (prostaglandin I2 (prostacyclin) synthase)
- Pycard (PYD and CARD domain containing)
- Rbmx (RNA binding motif protein, X chromosome)
- Rbmxl1 (RNA binding motif protein, X-linked like-1)
- Rc3h1 (RING CCCH (C3H) domains 1)
- Rora (RAR-related orphan receptor alpha)
- Rps6ka4 (ribosomal protein S6 kinase A4)
- Rps6ka5 (ribosomal protein S6 kinase A5)
- Saa3 (serum amyloid A 3)
- Serpine1 (serine (or cysteine) peptidase inhibitor, clade E, member 1)
- Sfrp1 (secreted frizzled-related protein 1)
- Sirpa (signal-regulatory protein alpha)
- Sox9 (SRY (sex determining region Y)-box 9)
- St18 (suppression of tumorigenicity 18)
- Tank (TRAF family member-associated Nf-kappa B activator)
- Tnip2 (TNFAIP3 interacting protein 2)
- Tollip (toll interacting protein)
- Upf1 (UPF1 RNA helicase and ATPase)
- Usp10 (ubiquitin specific peptidase 10)
- Yy1 (YY1 transcription factor)
- Zc3h12a (zinc finger CCCH type containing 12A)

GO term: response to interleukin-1
Any process that results in a change in state or activity of a cell or an organism (in terms of movement, secretion, enzyme production, gene expression, etc.) as a result of an interleukin-1 stimulus.
Identifier: GO:0070555
Synonyms: response to IL-1
Parent terms: is a response to cytokine
Child terms with annotated genes: cellular response to interleukin-1 (85)
